# DU 145

Organism: Homo sapiens
Source: Harmonizome dataset Klijn et al., Nat. Biotechnol., 2015 Cell Line Gene Expression Profiles
Set type: cell line
Association: gene-cell line associations by differential expression of gene across cell lines
Measurement: gene expression by RNA-seq

A immortal human prostate gland-derived cell line cell that has the characteristics: Human cell line derived from brain metastasis of prostate carcinoma. TKG0604(Deposited from Tohoku Univ.). (Cell Line Ontology, CLO_0051536)

High expression (486):
MGAT2, TMX1, TRNP1, LRRC20, MAP4K5, POLE2, SNX6, DNAAF2, FAM86EP, TPGS2, MICAL3, FAM177A1, STRN3, ERBIN, PLEKHG4, SCFD1, G2E3, RPL36AL, EFHD2, ARF6, TEDC1, SPAG5, TMEM245, ZDHHC18, BLTP2,
PALS1, L2HGDH, HECTD1, PTTG1IP, NEDD4, HAUS2, CFL2, PDLIM2, MYO1C, MYBL1, LRR1, BAZ1A, CTDNEP1, MFF, TXNRD2, SH2D5, DMAC2L, QNG1, WDR18, ARHGAP5, PRORP, TUFT1, TPM3, RPRD1A, RPS29,
DPP9, FAM24B-CUZD1, NLN, CNTROB, NCEH1, PNMA2, SEMA4B, SHC1, GADD45B, PROSER2, DYNC1H1, RNF115, USP25, COCH, VCP, GLS, CCDC85C, MTCL1, LOC100506071, PFN1, NPC1, LDLR, SGTB, HEATR5A, FANCG,
WDR20, PEX26, ZNF839, DTD2, NOP14-AS1, ARHGEF26, ZSCAN30, ALOXE3, NUBPL, CFAP126, FHOD3, SPAG5-AS1, SLC25A37, PSMA6, SBNO2, ANKRD13A, JMJD1C-AS1, LOC100268168, CEP250, VARS1, AP4S1, ENTREP3, RNF26, PPP4R1, LY6K,
LOC389831, ABCC10, SLC39A1, TKTL1, PDXK, ARMC7, ERI1, CCDC142, TMEM14B, CTNNAL1, ESYT1, TRIP10, AMFR, TENT4B, TLN1, URB1-DT, CCDC107, ACADVL, NEMF, NCLN, PARP6, CEP55, NIN, NOL6, LZTR1,
LOC100133286, STOML2, AVPI1, ARHGEF39, FGD6, ZNF391, OTUD4, TDRKH, FAM174C, VCPKMT, JKAMP, FLII, TMOD3, KLHDC2, PSMB6, ELAC2, PYGL, CRKL, CDCA2, PPARD, VPS9D1-AS1, CBR1, LINC01547, IVD, FOXN3-AS1,
COX15, SLC25A23, ADGRG6, ALDOA, CARNMT1, RBMS2, CFAP157, LMNB2, MAP3K14, TJP2, ADK, DOCK5, LOC100288181, ZNF271P, CKB, RALGAPA1, LOC654841, ZDHHC12, RILP, KIF20A, GOLM1, FAM241B, TRIM41, RANBP1, PIP5K1A,
MELK, NAGS, HABP4, SAMD4A, B4GALNT1, SMOX, BMI1, DPP9-AS1, PKM, CABYR, KCTD9, SAV1, RFX5, ANXA2R, AFG2B, CPM, CINP, CTBP1-DT, ADGRG2, ASPH, SLC26A10P, COMMD3-BMI1, RFLNB, RPL13AP20, AGFG1,
RACGAP1, BCL2L13, IL27RA, SYNPO, ITSN1, HINT2, EAPP, DIP2A, COMMD4, GPATCH2L, SLC5A10, HERC4, METTL4, SS18, BTBD6, TACC3, NUMBL, RTRAF, AP2B1, LIAT1, SMARCA5-AS1, LOC100505666, TUBGCP5, HPCAL1, KLB,
ALKBH8, CFAP251, TXNRD1, DTX2, MBIP, HYAL3, DMKN, PDE4A, PTPRE, AXL, APRT, KIF23, SLC75A1, JTB, MPDU1, RRP1B, INTS3, RRP1, MTX1, LRFN4, CAVIN1, BNIP3L, MEIOC, CERS2, P2RX5-TAX1BP3,
EIF5A, RTN4R, MAP7D3, GPR135, UBQLN4, MAPKAP1, SNAPIN, SUSD2, SRXN1, CHURC1, MYOF, LLGL1, RAB3B, RNASEH1, ZFYVE28, SRP54-AS1, PLIN3, SAC3D1, DNAAF19, RUSC2, PPP2R3C, COMMD3, UGDH, CDC42BPB, NTN4,
SCARF1, SPATA20, DNAJB4, LOC100507437, BOLA1, SRP54, OSMR, C19orf53, NAPSA, NBPF15, PCSK7, C11orf68, MED15, LETM1, DNLZ, TMEM120B, UPP1, ENTR1, DSG2, GRAMD1B, DCST1, FDX2, AP4E1, KRT7, NFKBIA,
AHNAK2, PWP2, ATP8B3, TAX1BP3, IQGAP3, GIPC1, CPSF2, LPCAT1, WWC1, CUTC, NXN, FBXL5, NICOL1, CEP78, CRAT, SLC9A5, PGAM1, RHOF, BCKDK, TRMT61A, TRAF3, PAPOLA, MUC1, PALM2AKAP2, ANP32E,
C18ORF21, FNBP1, DAPK3, C8orf58, NUDT2, USP14, ILF2, RPPH1, PPP1R35, SSNA1, DHX37, RUSC1, TJP1, EEF1AKMT2, TTC7B, GNB5, GALNT18, CREB3, PSMD4, DBNDD1, C10orf55, PPCDC, COX7A1, GJD3, VDAC2,
MSMP, EIF6, KIAA1328, HEATR6, IFNAR2, MIR4745, SUMO3, TUBB6, MED1, MIR3661, RNU2-2, UAP1, CRK, RNU2-1, GABPA, PLAU, SACK1G, ADAM9, CCT3, CIB1, MIEF2, SNAPC1, ADAM11, GSR, COX11,
ANKRD9, EPG5, BRMS1L, NUMB, PROSER2-AS1, BMAL1, UBE2G2, THAP7, LINC02878, PTRH1, HLCS, CENATAC, PRX, NFKBIE, ABHD8, UBXN6, TAP2, CYB561A3, GRHPR, RGP1, ANXA7, MARCHF2, TUBG1, MPPE1, DLG4,
NDC80, SQOR, MTMR12, KRAS, FBXO45, CTSL, STAT3, VARS2, RHPN2, LAMTOR2, CSF1, DLGAP1-AS1, SLC39A6, TRIP13, PAPLN, STRIP2, SMARCA5, ZNF276, RPL7L1, CEP164, RUNDC1, CFLAR, DNPH1, PAIP1, RALBP1,
XRCC3, LINC00963, FJX1, FAM167A, BCL3, KIAA0586, CORO1C, FLNB, HAS3, PEAR1, CFL1, CAPN2, ARHGEF10, DPP8, RPP25L, NDUFAF8, RPS6KA4, NKX3-1, EXOC3-AS1, TMEM129, LPCAT4, ANTXR1, GPATCH4, ADAP2, ASPNAT,
METTL3, ALDH1B1, MOK, TESMIN, TNFSF12, MARVELD1, NUDCD2, C12orf43, ZFP64, PLOD2, KPNB1, SLC19A1, KLC1, SNAP29, ZNF778, OAZ3, KCNN1, BTBD7, EPN2, KNSTRN, CHRNB1, PXN, CHST3, WDR4, TXNDC17,
APBB2, NRAV, COXFA4L3, PAQR7, MCRS1, NPLOC4, SHPK, FMNL1, FZD6, TNFRSF10D, WDR97

Low expression (731):
PHF3, VCF2, C14orf93, AMDHD2, FBXW7, GCNA, PER2, PEX16, TTC3P1, CEP104, DRC3, ZNG1B, NAPA, CRY2, CEMP1, BLOC1S3, DYNLRB1, MPC1, CCDC30, DRG2, UPF3A, NAPA-AS1, MRPL23, ARFIP1, MCEE,
PPID, MISFA, ZNF17, KANSL1L, TRAPPC6A, WBP11P1, RPEL1, MED9, ATPAF2, DYNC1I2, KPTN, LRP2BP, ATG5, TTC19, SPARCL1, PRMT9, TSHZ1, TMEM184C, TRAPPC11, SPACDR, NPIPA1, CLEC4A, MT-TR, KCNQ1OT1, ZSWIM7,
C11orf16, SPTY2D1, NPHP3-AS1, FBXO8, SNORD103A, EYS, DNAJC1, NAF1, MSL3, DNAJB7, LINC00652, SNORD73A, ERVK13-1, VPS39, LOC389247, FOXJ3, TNFSF4, PLRG1, TMEM192, C1orf50, EFCAB7, CREBRF, FOSB, CDKN2AIP, MND1,
TBX19, NAIP, SNORD103B, TMA16, GID4, SNORA29, ANAPC13, ZNF460, MT-TG, RNPC3, NHLRC4, CASS4, PARS2, EXOC1, TSLIG2, ZRSR2, CLTRN, FRG1, CENPP, ZNRD2-DT, CASP3, HSPBAP1, GJC2, MTRES1, LRRC39,
SNX25, MT-TA, GTF2B, FOXRED2, FGD5, APIP, CCZ1B, HPF1, NFYC-AS1, CLCN3, CIRSR, RNF103, SSR4, ZNF608, ING4, GK, ZNF564, ISY1-RAB43, RPLP0P2, MIR3620, BCO2, COA5, SEC61A1, SSBP3, SLC60A2,
SLC10A7, LOC100506136, MIR4453HG, CACNA1C, PNCK, ELMOD3, NPHP3, LOC100652894, STK40, SLC16A4, TCEANC, LOC100506606, SUCLG1, TCP10L, PIGL, NACA4P, CCER2, ZNF490, DNAI7, FAM117B, SLC25A53, LCMT1, ACRBP, TSPAN31, ZGRF1,
EEFSEC, STX12, UNC50, TMEM39A, ORC4, THNSL1, SNN, TMT1A, DOP1A, LOC100507462, ZNF624, TMEM185A, HARBI1, TMEM231, INPPL1, IFT38, IRX5, CBX2, APC2, ITGAL, ATF6, SLC15A2, PRRC2C, MACO1, BCLAF1,
SPATA7, KIF9, SNORA20, DBP, CMA1, RMND1, PDHX, TTC17, DNALI1, PTGR3, NUDT16L1, ZNF616, NRN1L, KLHL10, FNIP2, CATSPER2, GCC2, ATP6AP1, MRPL35, MTRNR2L8, HS6ST1, EIF2AK3, LARP7, CYP3A7, CPS1,
RALA, CHIC2, RPL32P3, GRIK1, SLC26A5, ATRX, UFSP2, SNX22, LIPT1, DIP2B, TMEM167B, DHRS2, AKAP9, MORF4L2-AS1, LOC100128361, SPICE1, NUS1, CIDEB, CCNT2, TRAPPC2, NPIPA5, FRAT2, MSL3B, MIR4321, MLH1,
FKBP7, PPIB, ENKUR, PHOX2A, TRAPPC2L, PRPF38A, GSDMA, CIAO1, RNF113A, ZBTB33, SATB1, LOC407835, FAM133B, EOLA1, SRRM5, SMARCA4, SHLD1, ZNF543, UBE2I, COPS3, MSH3, NDUFS5, DNAJC3-DT, CBR4, TAF9B,
ZNF251, CCDC81, ZXDC, CNPPD1, RPS15AP10, UBB, UBOX5-AS1, NDUFB4, ZNF324, LOC643072, AAMDC, MT-TH, ZNF263, HDAC8, ZNF136, RCBTB2, HS2ST1, PABIR2, CBY1, NPIPA3, MYH11, FMR1-AS1, TXNIP, LOC100505870, MPIG6B,
BRCC3, PRKRA, ERCC5, LSM8, LAMTOR3, CSTPP1, LRRC75A, MIR4461, PEX5, SIDT1, ZC3H15, FAM120B, CRBN, DLEU2L, PGPEP1, BIVM-ERCC5, AMH, FUNDC2, DGLUCY, AMY2B, ATG4A, RBM23, C1orf54, SLC25A14, XPNPEP3,
HSPH1, EOLA2-DT, PRIMPOL, SELENOK, ISY1, MIR635, VIL1, PTPN7, OSTC, UBOX5, ASIP, IQCK, IL17D, APOO, TMEM234, SATL1, ZNF322, VGLL4, IGBP1, ZNF791, SLC17A5, HEY1, HSPE1-MOB4, C1orf162, ZNF684,
GPCPD1, GPALPP1, SPCS2, WEE1, SRPRB, ING2, SESN1, DCTN5, SLC25A4, LOC100508329, WDSUB1, ARB2A, AMER1, PP2D1, PSMD10, PEX1, SNORA24, TRIM22, STARD7, OFD1, CEP63, LOC645513, AMMECR1, BAZ2B, SNORD46,
AMMECR1L, BTBD18, PEMT, ZSWIM3, NPIPB11, TULP4, ST13, CACNA1A, CEND1, SLC7A7, PLB1, PDXDC1, DKFZP586I1420, RBMX2, MAML2, PTPRA, TRIM69, DNAJC16, MT-TW, SF3B1, ATP7A, CENPU, HERC3, SOS1-IT1, ATP6V0B,
COG3, CRY1, LRRC58, H3-3A, CORO7, SEC22A, UFL1, SLC41A3, LIN7B, MOSMO, ST7-AS1, MT-TD, SNORA51, CDH4, PKD1L1, SNORA59A, GASK1B, CNN1, ATG3, MAZ, TIGD4, MANBA, OSBPL2, NEDD9, MCTS1,
MINAR1, ANKRD37, KBTBD4, LOC100506023, RABL3, SNRPB2, TTLL1, RHBDL1, LNX1, NGDN, RPE, PPP1R8, ARMC2, STXBP5L, RAB33B, ZNF548, SEC22B, ETV1, GUSBP15, CFAP44, EOLA2, TM9SF2, LAGE3, GLUD2, ZNF92,
HSD17B8, INTS6-AS1, AMBRA1, ERCC6, UBR3, FBXO3, ORMDL1, MAGT1, BCYRN1, ZNF805, COPG1, MARCKS, SLCO3A1, WDFY1, ZNF473, LOC100093631, HEBP2, ANO6, TTC21B, CFAP97, GZF1, PDPK1, ZNF766, SYCE2, TSR2,
BBC3, SNORD65, HECA, LGALS9, RTN2, RNF141, PSTPIP1, ZNF785, STAG2, TBR1, SPCS3, ZNF428, IER3IP1, NCOR1, FAM76A, ZNF547, LARGE1, ZNF706, SCARNA17, ZNF578, FLCN, ATP5F1EP2, TANK, AHI1, LOC286437,
ZKSCAN1, PDHA1, LIMK2, KRABD4, MTRNR2L2, LOC100506679, UBA5, IMMP1L, RRP8, HMGB2, GNMT, BCL2, DYNC2LI1, LDLRAD1, PRDM1, GEMIN8P4, TRAPPC2B, SNORD118, LOC100130219, NDUFS3, ASTE1, C1orf52, TMEM131L, RPS4X, ZNF417,
ETFRF1, THAP9, COX5B, NDUFAB1, ZNF441, INTS15, TM2D1, DNAH7, KATNIP, TRAF3IP2-AS1, HSD17B12, UBE2N, EIF4E2, PIERCE2, RENBP, BHLHE41, TIMM8A, LOC100379224, MASP2, NPPA-AS1, HADH, FERMT3, CFAP53, SNORD19B, CCNG2,
GLT8D2, GHRL, TPSG1, ZNF416, MBTD1, CCDC34, DCTD, RSBN1, AKIRIN1, TPP2, C4orf46, RAI1, LOC100335030, CD101, PHF8, RANBP2, ARMC5, SMIM26, UQCRBP1, NKPD1, RESF1, ACOX1, L3MBTL3, AGFG2, GCSHP3,
HSPE1, PABIR3, CAPN7, ZNF350, LOC731605, ANKRD13C, ZNF133, RPS3A, SNORD38A, TOMM70, NAPB, HMGN2, CXorf38, DUSP16, DNAH6, NFYC, CBLB, IRF2, IDH3G, MIRLET7D, FLT3LG, ETFDH, LOC100130746, TRIB1, FANCB,
ZNF213, STRADB, EFCAB14-AS1, KIF4B, FBXW9, MYLK3, ZFTRAF1, ARID5B, CEP44, WDR5B, MT-TI, SLC13A3, OSCP1, SCP2, BBOF1, PPIH, COPB1, RBM41, RSPH4A, CHRNB2, MOSPD1, YTHDF2, LOC401320, CNOT4, AVIL,
MAGOH, ONECUT2, TMEM43, SBF2, MARCHF1, ERP44, ABCA17P, ERGIC2, ZBED5, ACSL1, SEC63, GORASP2, GMFG, UCP3, SNORA67, ZC3H12B, NHEJ1, RINL, RAPGEF2, EFCAB12, ATP6V1A, RWDD4, ZNF398, KEAP1, POLR1D,
PRMT6, ZNF343, LOC100506551, REV1, SNX4, TPT1-AS1, DNM1L, HGD, KDM4A, MIR570HG, RAP1A, SNORD1A, TBPL1, PPM1K, CCDC62, GTF3A, KDM6A, KMT5B, ZNF691, EIF4ENIF1, LIN54, ZNF224, HAGHL, MYH16, COMMD7,
NDUFB11, ERCC3, SDCBP2, LOC727896, SNORA26, SUGP1, RAB36, GNL2, SPCS2P4, ZNF211, DIS3L2, ARL17A, ADCY4, FGFR1OP2, LOC100507557, UNC13A, GOLGB1, RMND5A, C2orf68, MCCD1, RAD52, FAT2, LZIC, HSPD1, SPHAR,
FXYD3, CCDC28A, RRAGB, TBCK, MRPS35, CORIN, WIPI1, SLU7, MTCH2, FAR2, SH3PXD2A, MT-TK, FOXC1, NFKBIZ, PIBF1, SDCCAG8, OGT, SCIMP, ZNF341, MRPL37, SCG2, PHC1, IFT70B, RNF146, CREBL2,
IPPK, PPP4R1L, DAD1, ARSK, KLHDC10, SNORD19, PHOSPHO2, LOH12CR2, LRRC47, MIP, UBL4A, CARF, ZUP1, CEPT1, SGF29, FAM32A, COPS8, MT-TS1, JAG1, POU2F2, AK9, SNX31, LOC285819, TMEM186, MADD,
MT-TQ, BCAS2, TIGD2, GGA2, ZNF749, PCNP
